Mesenchymal cells, Pancreas
Homo sapiens, ScType database

Tissue: Pancreas

Expressed markers (6):
- ALCAM (activated leukocyte cell adhesion molecule)
- ENG (endoglin)
- ITGB1 (integrin subunit beta 1)
- KIT (KIT proto-oncogene, receptor tyrosine kinase)
- NT5E (5'-nucleotidase ecto)
- THY1 (Thy-1 cell surface antigen)
